MP:0008070 absent T cells
Mus musculus, Enrichr library MGI Mammalian Phenotype 2017

Set type: genes associated with a phenotype

Genes (12):
Bcl11b, Ikzf1, Ptprc, Tcra, Xrcc5, Cd3e, Itpkb, Zap70, Lat, Rag1, Prkdc, Tcf12
